# MP:0008225 abnormal anterior commissure morphology

Organism: Mus musculus
Source: Enrichr library MGI Mammalian Phenotype 2017
Set type: genes associated with a phenotype

Genes (16):
- Epha4 (Eph receptor A4)
- Hesx1 (homeobox gene expressed in ES cells)
- Htt (huntingtin)
- Itsn1 (intersectin 1 (SH3 domain protein 1A))
- Map3k12 (mitogen-activated protein kinase kinase kinase 12)
- Mapk8ip3 (mitogen-activated protein kinase 8 interacting protein 3)
- Marcks (myristoylated alanine rich protein kinase C substrate)
- Ndst1 (N-deacetylase/N-sulfotransferase (heparan glucosaminyl) 1)
- Nr2f1 (nuclear receptor subfamily 2, group F, member 1)
- Ntn1 (netrin 1)
- Plxna4 (plexin A4)
- Sema3f (sema domain, immunoglobulin domain (Ig), short basic domain, secreted, (semaphorin) 3F)
- Tbr1 (T-box brain transcription factor 1)
- Tsku (tsukushi, small leucine rich proteoglycan)
- Tubb3 (tubulin, beta 3 class III)
- Vax1 (ventral anterior homeobox 1)
